# abnormality of limbs

Organism: Homo sapiens
Source: Harmonizome dataset HPO Gene-Disease Associations
Set type: phenotype
Association: gene-phenotype associations by mapping disease genes to disease phenotypes
Measurement: association by data aggregation

Genes (1057):
ARVCF, IFT80, AMMECR1, KCNJ8, TBX2, PNPLA6, ANKRD11, PRKAR1A, BPNT2, AR, SETBP1, PEX1, COL17A1, GJB1, GNPTAB, CEP152, HMGA2, ORC6, NDN, POMGNT2, KAT6B, DYSF, TGFBR1, EXT1, COL9A3,
AMER1, NKX3-2, TRIM2, FGF14, FOS, RPL11, CTC1, IDH2, GDF1, LZTFL1, COL3A1, EXT2, RNU4ATAC, ALX3, COMT, IRF5, GP1BB, CDT1, LPIN2, FGD1, MGP, PLA2G6, SF3B4, DYNC1H1, STAMBP,
PRPS1, SDHC, CHRM3, ZSWIM6, TRAPPC11, DSP, FNBP4, AMACR, B3GALT6, UBE3B, SPAST, RHBDF2, EXOSC3, CCBE1, CFAP418, LMX1B, BBIP1, SERPINF1, TREX1, VLDLR, BHLHA9, PUF60, RYR1, THRA, DOLK,
GORAB, SMC3, ATP2A2, CEP290, TRAPPC2, LTBP2, TMEM231, SLC52A2, NKX2-5, BBS10, A2ML1, L1CAM, IL2RG, SPTLC2, LARGE1, GLI3, RBPJ, SLC2A10, GSC, OBSL1, KBTBD13, KDM6A, PCYT1A, TYROBP, INPP5E,
ADCY5, SMCHD1, EDA, MSX2, KARS1, FBXW4, ADK, NRTN, DLL3, GCH1, ERCC8, BMP4, HBB, IDH1, COL5A2, CD59, LYST, GDNF, COL6A2, GATA4, KCNQ1OT1, FHL1, SGCG, BAG3, ENG,
DHCR24, IRF6, DPM1, ACOX1, SHROOM4, LAMA3, SMN1, ATP7A, HESX1, PEX14, BBS4, NPHP1, EMG1, FGF10, RAB7A, ANO10, SPTLC1, MAPK1, FMR1, FBXO7, GPC3, ECE1, PCNT, RPS19, SMAD3,
HOXD10, TMEM67, TCTN2, RXYLT1, BICD2, ARL6, TMEM165, TUBB3, REEP1, TSC1, BBS9, FANCF, KCNE5, AKT3, SCARB2, CASR, GPC4, RARS2, GCK, GDF6, TBCE, RAB3GAP1, ANTXR2, RMRP, NPR2,
SOST, ITGA8, HSF4, TCF4, CHRNG, CSPP1, ERF, SFTPC, RBM8A, COL5A1, MAGEL2, EFNB1, IDUA, ZDHHC15, WNT5A, NOTCH1, CYP7B1, GLRB, ANOS1, ALOX12B, SMAD4, OFD1, RPL35A, HOXA11, NGF,
PLOD2, NF1, PAX1, INSR, KIF1A, ALPL, CREBBP, NECTIN1, PLOD1, CTSK, PAX2, MAP2K2, FANCA, FGF9, FBN2, DNA2, CLCF1, IL11RA, G6PC3, DNM2, DES, RIT1, MBD5, PSMB8, TCIRG1,
RPS17, TPM3, ARID1B, KPTN, ZIC3, PTCH2, DDHD2, YARS1, POMK, CLCN1, SCN9A, ACTA1, SHH, COL10A1, COL27A1, DST, AAAS, HDAC6, C12orf57, IRX5, ADAMTS2, LRBA, CYP26B1, FANCB, SLC34A3,
SERPINH1, RPS7, B3GAT3, EZH2, ZNF423, NOD2, SPART, EVC2, ZDHHC9, NRAS, METTL23, BBS7, FGF8, PTDSS1, KDM5C, LIG4, NECTIN4, MATN3, SH2B1, LMBR1, B9D1, VANGL1, GTF2I, PITX1, B2M,
TBXAS1, ABCC8, FLNB, SCARF2, CHL1, COG6, FLVCR1, KRT9, LAMC2, ALG3, MIPOL1, PCNA, VPS13B, TNPO3, AKT1, CCNQ, HINT1, ZBTB16, TCAP, WNT10B, SMARCA2, BRAF, TWIST1, GJB6, SH3TC2,
EP300, MAFB, NEK1, DPYS, WDR81, KRT5, PHEX, TBX3, DHCR7, CPT2, ERLIN2, FBXO38, FBLN5, PRICKLE2, MYD88, GDAP1, SNRPN, BUB1, ASNS, COL12A1, DOK7, DYRK1A, SLC6A5, PDGFRA, GLI2,
SHOX, NDRG1, PALB2, PEX16, REEP2, PORCN, CYP19A1, HHAT, CRBN, PTPN11, HDAC4, PHYH, DCAF8, STAC3, DYM, PTCH1, PEX11B, DOCK6, IFT140, EDN3, PEX13, BUB3, BRCA2, CEP126, PAX3,
LTBP4, DCLRE1C, HLA-DRB1, SEMA3A, COL1A1, ATL3, RFC2, CTNS, TNNT3, TBC1D24, MBTPS2, ZFYVE27, IGHMBP2, ARX, MYBPC1, WDR11, HBA2, DYNC2I1, MYOT, COL11A2, FKBP10, CA2, SMC1A, LDB3, FGFR3,
CLCN5, EVC, HRAS, SHANK3, CEP164, ZC4H2, PDGFRB, PTF1A, CD96, SMARCAD1, FGF23, CITED2, EPHX1, TPM2, GPHN, POLG2, TCF12, FKBP14, KCTD1, ADNP, HSPD1, PSMC3IP, CHMP1A, SC5D, PDE4D,
RAB18, HOXA13, TFAP2A, KRT10, ACSL4, B9D2, FEZF1, AP4B1, ARNT2, BLM, DIS3L2, LEMD3, GNAS, ARHGAP31, IDS, SBDS, SLC39A13, PEX19, HIRA, IGF1R, NFIX, CTNND2, ANO5, SOX10, MTM1,
TTPA, TK2, TNNI2, SEMA3E, INS, CBS, PTEN, TMEM237, CCN2, CDC6, P3H1, RPS10, TFAP2B, PSAT1, ZMPSTE24, PLEKHG5, COL4A1, KCNA1, SEC23A, ORC1, PROKR2, CYP27B1, GUSB, CHSY1, PIK3R1,
GATA1, SFTPB, SLC17A5, EOGT, AP5Z1, STX16, TMEM138, HS6ST1, FANCD2, WDR19, NT5C2, MEF2C, CPAP, PDE6D, TBC1D7, FANCE, IL17RD, MTRFR, GLA, PIGL, LRSAM1, ERCC6, SGCD, SH3PXD2B, GJA1,
FIG4, KRT17, B3GALNT2, GBA2, PAFAH1B1, BBS12, NOTCH2, NSUN2, SLC16A2, CTDP1, AIP, SGCB, MATR3, CAV1, HBA1, FGFR2, HK1, DSE, SNIP1, ESCO2, MTMR2, VPS13A, NR2F1, GATA6, NTRK1,
KIF7, RAB23, LETM1, ALDH18A1, DNAJB2, RAPSN, LMNA, SALL1, MEGF8, TTC8, KCNJ2, HPGD, SLC29A3, IFITM5, ARID1A, PEX26, FANCG, SOX9, RBM10, UQCC2, SGCA, SHOC2, MED12, WDR35, ATP6V0A2,
ABCA12, LIMK1, RAD21, ECEL1, HGD, CCR6, COL7A1, IKBKG, ARL13B, CRKL, GNAQ, GATA2, SLC6A8, LFNG, COL2A1, B4GALNT1, BTRC, ACTG1, GJB2, RBM28, FANCL, AP4S1, RPL5, AIFM1, COMP,
CDKL5, TBX15, HSPB3, ATR, GALNS, APTX, POR, SULF1, COQ8A, FBLN1, NIPA1, TBX5, FLII, BCOR, SLC35A3, HOXD13, CACNA1C, PLOD3, WNT7A, PAPSS2, NR5A1, ZBTB20, AGPS, ORC4, SDHD,
KCNAB2, JAG1, SLURP1, ANKH, DAG1, AP4M1, GNPTG, ACTG2, PHF6, FGD4, COLQ, RNF216, TDP1, SIM1, MIR17HG, ACTB, SBF1, TAFAZZIN, VPS33B, CCND2, DCTN1, NAA10, PRDM5, FLNA, COL1A2,
PMP22, GRIP1, SATB2, GRM1, SERPINB7, POMT1, DACT1, TNXB, C2CD3, CUL7, USP9X, CRYAB, HSPG2, DMD, EFTUD2, MYH3, PCCB, ANTXR1, IGF1, BANF1, FERMT1, RAF1, DDX11, TMEM70, UFD1,
TP63, LBR, PTHLH, RPL15, GJB3, SMARCA4, FUZ, SNX10, KLLN, EGR2, B3GLCT, SLC52A3, EDNRB, KIFBP, PLEC, BMP1, TTN, GJA5, SAMHD1, SETX, LAMP2, WASHC5, GHR, PEX10, TBL2,
PLEKHM1, KIF5A, ABHD12, ARSL, KRAS, CHD7, EHMT1, LIFR, GJC2, NDE1, WNT10A, COLEC11, FGF16, MPZ, PRX, PTH1R, DMPK, TCTN3, CHRND, SPECC1L, GLB1, COL6A1, RAB3GAP2, DHODH, NIN,
NSDHL, RAG2, ATRX, B3GNT1, PIGV, MMP1, ZNF592, ABCD3, BBS1, CCN6, BMPR1A, FGFR1, SLCO5A1, GGCX, GNB4, NSMF, TRPV4, SLC25A19, MNX1, MOGS, UROS, WRN, GABRD, UMPS, PEX12,
ACVR1, HNRNPDL, TMCO1, RTN2, TRPS1, PRG4, COL9A2, KRT16, KANSL1, AKT2, ATRIP, CHRNA7, BRIP1, GNPAT, ERCC4, SDCCAG8, CRLF1, GAN, MPV17, PHGDH, H19, CHST3, TGFB1, WDPCP, BMPR1B,
DUSP6, DLX3, IFT172, NOG, BRWD3, PYCR1, GPX4, COG1, SLC35D1, RASA1, MMP13, CDH3, HSPB1, CEP57, FANCC, BMP15, EMD, KISS1R, NLRP1, LITAF, CANT1, MRPS16, MECP2, RECQL4, DDHD1,
HSD17B4, HPRT1, SLC33A1, TBX22, STIM1, BBS5, MKKS, TNFRSF1A, NELFA, SUFU, MEGF10, MMP2, ERCC2, RAB33B, SRCAP, SMARCB1, SPG21, GARS1, ALS2, NIPBL, EIF2AK3, VDR, NOTCH3, POMT2, ATXN3,
SOX18, POLG, SALL4, KIF1B, COASY, ERCC5, FGF20, MMP14, GBA1, TGFB2, CPLANE1, MAP2K1, TTC21B, PEX5, TNFSF11, COL9A1, RETREG1, MYH8, FAT4, NEFL, PSAP, MMP9, MESP2, FBN1, SMARCAL1,
MAN2B1, BCR, COL6A3, DPAGT1, TRIP11, SLC9A6, UBE2A, TSEN54, AHI1, TREM2, EYA1, PROK2, CDAN1, BUB1B, RPS29, CHRNA1, CRPPA, RPL26, YWHAE, SPRY4, PRNP, EBP, MFN2, CHUK, TRIM32,
GLE1, FUCA1, FREM2, CCT5, EIF4A3, VRK1, SRD5A3, PEX7, KRT1, FTO, B4GALT7, FANCI, SUMF1, SLC5A7, IFT43, PIK3R2, POMGNT1, BMPER, CNTN4, TACR3, SACS, ANK1, KIT, CDIN1, SPG11,
IHH, HYLS1, OCRL, SLC26A2, TARS2, MGAT2, RUNX2, ELN, SOX11, LRP4, PHF8, SEM1, PEX3, EFEMP2, MEFV, ARSB, ADAMTS10, RAD51C, SFTPA2, RPGRIP1L, ERCC1, AP3B1, RAG1, ADAMTSL2, RPS6KA3,
HES7, RIPK4, CHST14, FKTN, KRT14, LAMB3, DCHS1, CLCN7, KCNJ11, GNAS-AS1, ADA, FGF17, CNTN1, TCTN1, EHHADH, ACVRL1, HSPB8, FSHR, MTAP, ACP5, WFS1, WNK1, SDHB, GTF2IRD1, SIX6,
CAPN3, FAM111A, SMS, AGPAT2, NTNG1, PCCA, TGFBR2, ZFYVE26, CTSC, RET, GATA5, SNX3, KIF22, SBF2, FOXG1, SLX4, COL11A1, CDKN1C, SMOC1, NBAS, MCOLN1, FTSJ1, KIAA0319L, PEPD, HIC1,
PQBP1, HERC2, MKS1, CC2D2A, KMT2D, FRAS1, GPC6, PIK3CA, IFT122, ATL1, RB1, PIGT, NEK8, PRDM16, VAMP1, ITCH, MYCN, INPPL1, RAI1, FXN, FN1, TBX4, ORAI1, SLCO2A1, CAV3,
TNFRSF11B, CCDC22, DLX5, VIPAS39, CRTAP, DDC, NEB, C19orf12, SPG7, INF2, VCP, IFT27, DDX59, COX7B, FKRP, CHN1, DDR2, FAM20C, HYCC1, HYAL1, BMP2, AARS1, SELENON, SMARCE1, ZNF469,
PLP1, SLC12A6, SIL1, SOS1, TSC2, GJB4, STUB1, XYLT1, MYH7, DYNC2I2, ROR2, NSD2, RIN2, AGGF1, TGFB3, NLRP3, EDA2R, HDAC8, UPF3B, TAF2, TWNK, KMT2A, ALMS1, FA2H, ABCC9,
HSD17B10, PEX6, CILK1, BBS2, IL7R, TMEM216, ACAN, PANK2, LRP5, BAZ1B, MASP1, CYP2R1, AP4E1, FLNC, BIN1, RPGRIP1, GLRA1, BSCL2, STK11, DYNC2H1, GDF5, GLUL, ITGB4, AGA, PIEZO2,
CLIP2, GNE, ASXL1, ST3GAL5, NGLY1, ADGRG1, DNAJB6, NHS, FBXL4, CUL4B, SKI, PEX2, WNT3, FANCM, UBR1, SEMA5A, RPS24, CCDC8, HUWE1, FLRT3, PABPN1, TBX1, MYH14, ZFPM2, RPS26,
RBBP8, POC1A, NSD1, PDK3, UBA1, MPST, CEP41

Link: http://compbio.charite.de/hpoweb/showterm?id=HP:0040064
